Relations of Homo sapiens HECTD1 in curated interaction databases, through Pathway Commons

HECTD1 interacts with AARSD1 (IntAct/BioGRID) [PMID 25036637, 28514442, 33961781]; ACAD11 (BioGRID) [PMID 33711283]; AGTPBP1 (BioGRID) [PMID 29511261]; AHCYL1 (BioGRID) [PMID 35831314]; AIFM1 (BioGRID) [PMID 33711283]; AMOT (BioGRID) [PMID 34079125]; ANKRD11 (BioGRID) [PMID 29511261]; ANKRD28 (IntAct/BioGRID) [PMID 24255178]; AP1M2 (BioGRID) [PMID 26186194]; AP3S2 (BioGRID) [PMID 29511261]; APC (BioGRID) [PMID 23277359]; ARAF (BioGRID) [PMID 34017080]; ARHGEF10 (BioGRID) [PMID 33711283, 33961781]; ARHGEF2 (BioGRID) [PMID 33961781]; ARID3B (BioGRID) [PMID 29511261]; ARMC12 (BioGRID) [PMID 33961781]; ARMC8 (BioGRID) [PMID 33711283]; ATAD3A (BioGRID) [PMID 33711283]; ATP5F1C (BioGRID) [PMID 29511261, 33711283]; ATP6V1C2 (BioGRID) [PMID 26186194]; AURKA (BioGRID) [PMID 32989298]; AURKB (BioGRID) [PMID 29511261]; BIN1 (IntAct) [PMID 31413325]; BIRC6 (BioGRID) [PMID 29511261, 33711283]; BMI1 (IntAct) [PMID 20601937].
HECTD1 interacts with BMP15 (IntAct/BioGRID) [PMID 26186194, 28514442, 33961781]; BTBD10 (BioGRID) [PMID 29511261]; BTF3L4 (BioGRID) [PMID 22863883]; BUB3 (BioGRID) [PMID 35915203]; BZW1 (BioGRID) [PMID 29511261]; CAMKMT (IntAct/BioGRID) [PMID 26186194, 28514442, 33961781]; CAPN6 (IntAct/BioGRID) [PMID 28514442]; CCNF (BioGRID) [PMID 36114006]; CCNK (BioGRID) [PMID 29511261]; CCT6B (BioGRID) [PMID 33961781]; CCT7 (BioGRID) [PMID 33711283]; CCT8 (BioGRID) [PMID 33711283]; CDC25C (BioGRID) [PMID 33961781]; CDC27 (BioGRID) [PMID 33711283]; CDH1 (BioGRID) [PMID 29511261]; CDH2 (BioGRID) [PMID 33961781]; CDK5 (BioGRID) [PMID 33961781]; CDT1 (BioGRID) [PMID 33711283]; CEP170 (BioGRID) [PMID 29511261]; CFTR (IntAct) [PMID 36012204]; CHD4 (BioGRID) [PMID 35831314]; CINP (IntAct/BioGRID) [PMID 28514442, 33961781]; CKAP2 (BioGRID) [PMID 29511261]; COPA (BioGRID) [PMID 29511261, 33711283]; COPS5 (BioGRID) [PMID 31950832].
HECTD1 interacts with CPSF2 (BioGRID) [PMID 29511261]; CPSF4 (BioGRID) [PMID 29511261]; CTNNB1 (BioGRID) [PMID 29511261]; CTU2 (BioGRID) [PMID 33711283]; CUL3 (BioGRID) [PMID 35563538]; CUL7 (BioGRID) [PMID 33711283]; DBT (BioGRID) [PMID 29511261]; DCTN1 (BioGRID) [PMID 35831314]; DCTN2 (BioGRID) [PMID 34079125]; DDX41 (BioGRID) [PMID 29511261]; DDX56 (IntAct) [PMID 17353931]; DDX6 (BioGRID) [PMID 33711283]; DIRAS3 (BioGRID) [PMID 26186194]; DLAT (BioGRID) [PMID 29511261]; DLD (BioGRID) [PMID 29511261]; DNM3 (BioGRID) [PMID 26186194]; DPY30 (BioGRID) [PMID 29511261]; DUSP13A (BioGRID) [PMID 28675297]; DUSP13B (BioGRID) [PMID 28675297]; DYNLT1 (BioGRID) [PMID 26638075]; EEF2 (BioGRID) [PMID 33711283]; EFTUD2 (BioGRID) [PMID 28515276]; EGLN3 (BioGRID) [PMID 26972000]; EHD4 (BioGRID) [PMID 29511261]; EIF2S1 (BioGRID) [PMID 33711283].
HECTD1 interacts with EIF4A2 (BioGRID) [PMID 33711283]; EIF4G1 (BioGRID) [PMID 33711283]; EP300 (BioGRID) [PMID 30110629]; EPB41L3 (BioGRID) [PMID 33711283]; EPB41L5 (IntAct/BioGRID) [PMID 28514442, 33961781]; EPHB2 (BioGRID) [PMID 33961781]; EPRS1 (BioGRID) [PMID 29511261]; ESR1 (BioGRID) [PMID 26166704, 26389696]; EXOC1 (BioGRID) [PMID 33711283]; EXOC2 (BioGRID) [PMID 33711283]; EXOC4 (BioGRID) [PMID 33711283]; EXOC5 (BioGRID) [PMID 29511261]; FAM133A (BioGRID) [PMID 33961781]; FBXO10 (BioGRID) [PMID 33961781]; FBXO45 (BioGRID) [PMID 33961781]; FBXW11 (BioGRID) [PMID 25515538]; FBXW7 (BioGRID) [PMID 25720964, 29346117]; FECH (BioGRID) [PMID 33711283]; FMR1 (BioGRID) [PMID 33711283]; GCN1 (BioGRID) [PMID 33711283]; GEM (BioGRID) [PMID 26186194]; GLYR1 (BioGRID) [PMID 29511261]; GMNN (IntAct/BioGRID) [PMID 28514442, 33961781]; GPATCH1 (BioGRID) [PMID 29511261]; GSK3A (BioGRID) [PMID 36779422].
HECTD1 interacts with GSK3B (BioGRID) [PMID 29511261, 36779422]; GTF3C3 (BioGRID) [PMID 33711283]; HBS1L (BioGRID) [PMID 29511261]; HDAC1 (BioGRID) [PMID 35831314]; HEY1 (BioGRID) [PMID 33961781]; HIF1A (BioGRID) [PMID 34611473]; HIF1AN (IntAct/BioGRID) [PMID 26972000, 28514442, 29426014]; HNRNPL (BioGRID) [PMID 28611215]; HRAS (BioGRID) [PMID 30655611]; HSP90AB1 (BioGRID) [PMID 33711283]; HSPA4 (BioGRID) [PMID 33711283]; HSPA4L (BioGRID) [PMID 33711283]; HSPB1 (IntAct/BioGRID) [PMID 25277244]; HSPD1 (BioGRID) [PMID 33711283]; HSPH1 (BioGRID) [PMID 33711283]; IGF2BP1 (BioGRID) [PMID 33711283]; IGF2BP2 (BioGRID) [PMID 33711283]; IGF2BP3 (BioGRID) [PMID 33711283]; IGSF1 (IntAct/BioGRID/HPRD) [PMID 12421765]; IMMP2L (IntAct/BioGRID) [PMID 31617661]; IMPDH2 (BioGRID) [PMID 33711283, 34079125]; IPO7 (BioGRID) [PMID 29511261]; IQGAP1 (BioGRID) [PMID 28073378, 33711283]; IQGAP3 (BioGRID) [PMID 33711283]; KCTD12 (BioGRID) [PMID 33711283].
HECTD1 interacts with KIF1A (BioGRID) [PMID 33961781]; KPNA2 (BioGRID) [PMID 33711283, 35831314]; KRT18 (BioGRID) [PMID 34079125]; KRT8 (BioGRID) [PMID 34079125]; LARP4 (BioGRID) [PMID 29511261]; LMBR1L (BioGRID) [PMID 31073040]; LRRC31 (BioGRID) [PMID 33005030]; LRRFIP1 (BioGRID) [PMID 29511261]; LRRK2 (IntAct) [PMID 31046837]; LXN (BioGRID) [PMID 32555320]; MAP1LC3B (BioGRID) [PMID 33545068]; MAPT (IntAct) [PMID 26269332]; MED14 (BioGRID) [PMID 29511261]; MED19 (BioGRID) [PMID 29511261]; MED6 (BioGRID) [PMID 29511261]; METTL15 (BioGRID) [PMID 33961781]; MLEC (BioGRID) [PMID 29511261]; MTM1 (BioGRID) [PMID 28675297]; MTNR1B (IntAct/BioGRID) [PMID 26514267]; MTPAP (BioGRID) [PMID 33711283]; MYCBP2 (BioGRID) [PMID 33961781]; MYH10 (BioGRID) [PMID 35831314]; MYO5C (BioGRID) [PMID 33961781]; NAP1L1 (BioGRID) [PMID 33711283]; NAT10 (BioGRID) [PMID 33711283].
HECTD1 interacts with NCAPD2 (BioGRID) [PMID 26166704]; NCAPG (BioGRID) [PMID 26166704]; NCAPH (BioGRID) [PMID 26166704]; NCAPH2 (BioGRID) [PMID 26166704]; NEK4 (IntAct/BioGRID) [PMID 25798074]; NFKBIA (BioGRID) [PMID 32555320]; NIN (IntAct/BioGRID) [PMID 26638075]; NONO (BioGRID) [PMID 33711283]; NRBF2 (BioGRID) [PMID 29511261]; NRIP1 (IntAct) [PMID 35914814]; NT5DC2 (BioGRID) [PMID 33711283]; NUP93 (BioGRID) [PMID 29511261]; NXF1 (BioGRID) [PMID 33711283]; OBSL1 (BioGRID) [PMID 33711283]; PAPSS2 (BioGRID) [PMID 33711283]; PARP1 (BioGRID) [PMID 35013556]; PAXBP1 (BioGRID) [PMID 29511261]; PCDH10 (BioGRID) [PMID 33961781]; PCLAF (BioGRID) [PMID 22863883]; PDCD4 (BioGRID) [PMID 33961781]; PDHA1 (BioGRID) [PMID 29511261]; PDHB (BioGRID) [PMID 29511261]; PDHX (BioGRID) [PMID 29511261]; PFN1 (BioGRID) [PMID 34079125]; PGAM5 (BioGRID) [PMID 33711283].
HECTD1 interacts with PHB2 (BioGRID) [PMID 33711283]; PIK3R4 (BioGRID) [PMID 29511261]; POLDIP3 (BioGRID) [PMID 29511261]; POLR3A (BioGRID) [PMID 33711283]; PPIL4 (BioGRID) [PMID 29511261]; PPP2R5D (BioGRID) [PMID 22863883]; PRDX1 (BioGRID) [PMID 22863883]; PRDX2 (BioGRID) [PMID 33711283]; PRPF38B (BioGRID) [PMID 29511261]; PRPF40A (BioGRID) [PMID 29511261]; PSMD12 (BioGRID) [PMID 33711283]; PSMD2 (BioGRID) [PMID 33711283]; PSMD3 (BioGRID) [PMID 33711283]; PTGES3L-AARSD1 (IntAct/BioGRID) [PMID 25036637, 28514442, 33961781]; PTGR3 (BioGRID) [PMID 33711283]; PTPN14 (BioGRID) [PMID 28675297]; PUM2 (BioGRID) [PMID 33961781]; RACK1 (BioGRID) [PMID 33711283]; RAD51 (BioGRID) [PMID 33961781]; RASSF6 (BioGRID) [PMID 26186194]; RBM25 (BioGRID) [PMID 35831314]; RBM39 (BioGRID) [PMID 29511261]; RECQL4 (BioGRID) [PMID 29229926]; RFC1 (BioGRID) [PMID 33711283]; RFC3 (BioGRID) [PMID 33711283].
HECTD1 interacts with RIN3 (IntAct/BioGRID) [PMID 32552912]; RIOK2 (IntAct/BioGRID) [PMID 23455922, 33711283]; RPGRIP1L (IntAct/BioGRID) [PMID 26638075]; RPLP0P6 (BioGRID) [PMID 33711283]; RPS27A (BioGRID) [PMID 33711283]; RPS3 (BioGRID) [PMID 32555320]; RPS4Y2 (BioGRID) [PMID 33711283]; RPS9 (BioGRID) [PMID 33711283]; SAP130 (BioGRID) [PMID 29511261]; SCAF8 (BioGRID) [PMID 33711283]; SCO2 (BioGRID) [PMID 33711283]; SEM1 (IntAct/BioGRID) [PMID 24811749]; SETDB1 (BioGRID) [PMID 26186194]; SFN (IntAct/BioGRID) [PMID 36931259]; SFPQ (BioGRID) [PMID 33711283]; SFSWAP (BioGRID) [PMID 29511261]; SH3PXD2A (BioGRID) [PMID 33711283]; SHROOM3 (BioGRID) [PMID 33961781]; SIN3A (BioGRID) [PMID 29511261]; SIRT6 (BioGRID) [PMID 34244565]; SIRT7 (BioGRID) [PMID 22586326]; SKP1 (BioGRID) [PMID 33961781]; SLC25A5 (BioGRID) [PMID 33711283]; SMARCA5 (BioGRID) [PMID 35831314]; SMC2 (BioGRID) [PMID 26166704, 33711283].
HECTD1 interacts with SMC4 (BioGRID) [PMID 26166704, 33711283, 35831314]; SNAI1 (BioGRID) [PMID 32319576]; SNRNP27 (BioGRID) [PMID 29511261]; SPMIP6 (BioGRID) [PMID 26186194]; SPRYD3 (BioGRID) [PMID 33961781]; SQSTM1 (BioGRID) [PMID 33545068]; SRGAP2 (BioGRID) [PMID 29511261]; SRPK2 (BioGRID) [PMID 29511261]; SSBP1 (BioGRID) [PMID 33711283]; SSH2 (BioGRID) [PMID 33961781]; STAT3 (BioGRID) [PMID 33961781]; STIP1 (BioGRID) [PMID 33239621]; STX4 (BioGRID) [PMID 34079125]; STYXL1 (BioGRID) [PMID 28675297]; SUN2 (BioGRID) [PMID 33711283]; TACC2 (BioGRID) [PMID 29511261]; TAF1 (BioGRID) [PMID 29511261]; TCEAL4 (BioGRID) [PMID 22863883]; TCTE1 (IntAct) [PMID 26638075]; TFCP2 (IntAct) [PMID 20195357]; TGFB1 (BioGRID) [PMID 27684187]; TGOLN2 (BioGRID) [PMID 35696571]; THOC6 (BioGRID) [PMID 29511261]; TIPARP (BioGRID) [PMID 35439318]; TNS3 (BioGRID) [PMID 28675297].
HECTD1 interacts with TOLLIP (BioGRID) [PMID 33545068]; TOP3B (BioGRID) [PMID 35748872]; TP53 (BioGRID) [PMID 23443559]; TPM2 (BioGRID) [PMID 22863883]; TPTE2 (BioGRID) [PMID 28675297]; TRIM25 (BioGRID) [PMID 29117863]; TRIM67 (BioGRID) [PMID 36215168]; TRMT2A (BioGRID) [PMID 33711283]; TTC28 (BioGRID) [PMID 33711283]; TTLL1 (IntAct/BioGRID) [PMID 26186194, 28514442, 33961781]; TUBB4B (BioGRID) [PMID 33711283]; TUBB8 (BioGRID) [PMID 29511261]; TUBGCP3 (BioGRID) [PMID 23443559]; U2AF2 (BioGRID) [PMID 33711283]; U2SURP (BioGRID) [PMID 29511261]; UBA52 (BioGRID) [PMID 33711283]; UBB (BioGRID) [PMID 33711283]; UBC (BioGRID) [PMID 17550899, 27182664, 33711283]; UBE2D1 (BioGRID) [PMID 33853758, 33961781]; UBE2D2 (BioGRID) [PMID 29643511, 33853758]; UBE2D3 (BioGRID) [PMID 26949039, 33853758]; UBE2D4 (BioGRID) [PMID 33961781]; UBE2L3 (BioGRID) [PMID 29643511]; UPF1 (BioGRID) [PMID 33711283]; URGCP (BioGRID) [PMID 33711283, 33961781].
HECTD1 interacts with USP15 (BioGRID) [PMID 29299163]; USP9X (BioGRID) [PMID 33711283]; UTRN (BioGRID) [PMID 33711283]; UVRAG (IntAct/BioGRID) [PMID 20562859, 30686098]; VCP (BioGRID) [PMID 33711283]; VIRMA (BioGRID) [PMID 29507755]; WDR83 (BioGRID) [PMID 29511261]; YWHAB (IntAct/BioGRID) [PMID 17353931, 36931259]; YWHAE (BioGRID) [PMID 33711283, 35271311]; YWHAG (IntAct/BioGRID/HPRD) [PMID 15324660, 36931259]; YWHAH (IntAct/BioGRID) [PMID 36931259]; YWHAQ (IntAct/BioGRID) [PMID 23444366, 36931259]; YWHAZ (IntAct/BioGRID) [PMID 35271311, 36931259]; ZC3HAV1 (BioGRID) [PMID 33711283]; ZCCHC17 (BioGRID) [PMID 29511261]; ZNF215 (BioGRID) [PMID 33961781]; ZNF223 (IntAct/BioGRID) [PMID 28514442, 33961781]; ZNF622 (BioGRID) [PMID 24778252, 29511261, 33711283]; ZNF695 (IntAct/BioGRID) [PMID 28514442, 33961781]; ZNF738 (BioGRID) [PMID 33961781]; ZNHIT3 (BioGRID) [PMID 26186194]; ZRANB1 (IntAct/BioGRID) [PMID 19615732, 23277359, 33711283, 33853758, 35944360].